Phenotype: abnormal ureteral orifice morphology
Species: Mus musculus
Database: Mouse Genome Informatics, Mammalian Phenotype annotations of single-gene genotypes
Description: any structural anomaly of the slit-like opening of either ureter into the bladder; normally, the two ureteral orifices are placed at the posterolateral angles of the urinary bladder trigone while the internal urethral orifice is placed at its anteroinferior angle (apex); wide gaping usually indicates vesicoureteral reflux
Identifier: MP:0011783
Synonyms: abnormal orificium ureteris morphology; abnormal ostium ureteris morphology; abnormal ureteral meatus morphology; abnormal ureteral opening morphology; abnormal ureteric orifice morphology; abnormal ureterovesical orifice morphology
Parent terms: is a abnormal ureterovesical junction morphology

Genes whose perturbation gives this phenotype (2):
- Upk3a (uroplakin 3A): Upk3a<tm1Tsun>/Upk3a<tm1Tsun> PMID:11085999
- Bmp4 (bone morphogenetic protein 4): Bmp4<tm2Blh>/Bmp4<+> PMID:10749566
